Organism: Homo sapiens
Source: Harmonizome dataset DisGeNET Gene-Disease Associations
Set type: disease
Association: gene-disease associations curated from genetic association studies
Measurement: genetic association by data aggregation from genome-wide association and other genetic association studies

Genes (18):
BAP1, BFSP1, BFSP2, CRYAB, CRYBA4, CRYGD, CRYGS, CYSLTR2, GJA3, GNA11, GNAQ, HSF4, IL2RG, MIP, PAX6, RECQL4, SF3B1, SLC2A1

Gene set: Congenital Lamellar Cataract
Link: https://www.disgenet.org/browser/0/1/0/C0266537
